Regulator (lncRNA or gene): linc-DYNC2H1-4
Species: Homo sapiens
Database: LncTarD

Positively regulated targets (1):
- MMP3 (matrix metallopeptidase 3): Pancreatic cancer, ceRNA(miR-145), cell invasion(+);cell stemness(+); PMID 28703793
